Organism: Danio rerio
Source: FishEnrichr library Phenotype GeneRIF Predicted zscore
Set type: genes predicted for the term from their co-expression with genes already linked to it

Genes (93):
chrd, vrtn, dvl2, wnt5b, tardbp, her7, ddx39ab, chd7, stm, pax3b, cart4, zic2b, lft1, lama1, rad21a, smarca4a, foxi1, her1, sae1, cdt1, tnpo2a, eve1, tbx16, snai1a, ror2,
gsc, xylt1, elavl1a, otx2a, lft2, sall4, bmp7a, ftr82, grhl3, ncaph, fgf8a, acvr1l, apela, efnb2b, bms1, cyp26a1, pou5f3, sox11b, greb1, znfl1, nucleolin, lamb1a, fgf4, gbx1, dld,
tbxta, crabp2b, etv5b, ctcf, nog1, cers2b, gspt1l, fzd7a, rbmx, cldne, has2, kif7, gja5b, tdgf1, alcamb, hes3, smo, mttp, dhx16, foxa3, hoxb1a, igf2bp1, pnrc2, tbx16l, med24,
cdx1a, noto, fbl, actl6a, hdac1, cdx4, vangl2, wnt3a, fgf3, hes6, fgfr1a, klf17, akap12b, mespba, etv4, irx7, fscn1a, fzd7b

Set: negative regulation of canonical Wnt signaling pathway
